Organism: Caenorhabditis elegans
Source: Gene Ontology annotations
Aspect: molecular function
Evidence codes: IEA electronic annotation

Genes annotated directly (3):
- fmo-1: enables, IEA
- fmo-2: enables, IEA
- fmo-3: enables, IEA

GO term: trimethylamine monooxygenase activity
Catalysis of the reaction: N,N,N-trimethylamine + NADPH + H+ + O2 = N,N,N-trimethylamine N-oxide + NADP+ + H2O.
Identifier: GO:0034899
Parent terms: is a oxidoreductase activity, acting on paired donors, with incorporation or reduction of molecular oxygen, NAD(P)H as one donor, and incorporation of one atom of oxygen
